hemolytic uremic syndrome, atypical, susceptibility to, 1
Homo sapiens, GenCC gene-disease validity submissions

Identifier: MONDO:0009335

Genes (3):
- CFH (complement factor H): moderate (autosomal dominant, Ambry Genetics); strong (autosomal dominant, Labcorp Genetics (formerly Invitae)) PMID:16621965 PMID:20595690
- CFHR3 (complement factor H related 3): limited (unknown, Labcorp Genetics (formerly Invitae)) PMID:22626820
- CFHR1 (complement factor H related 1): limited (autosomal dominant, Ambry Genetics); limited (unknown, Labcorp Genetics (formerly Invitae)) PMID:19745068 PMID:19861685
